Organism: Homo sapiens
Source: Harmonizome dataset Pathway Commons Protein-Protein Interactions
Set type: interacting protein
Association: protein-protein associations from low-throughput or high-throughput protein-protein interaction data
Measurement: association by data aggregation

Genes (5):
- COPS5 (COP9 signalosome subunit 5)
- HAP1 (huntingtin associated protein 1)
- HNRNPD (heterogeneous nuclear ribonucleoprotein D)
- IMMT (inner membrane mitochondrial protein)
- UBC (ubiquitin C)

Gene set: PPOX
protoporphyrinogen oxidase. This gene encodes the penultimate enzyme of heme biosynthesis, which catalyzes the 6-electron oxidation of protoporphyrinogen IX to form protoporphyrin IX. Mutations in this gene cause variegate porphyria, an autosomal dominant disorder of heme metabolism resulting from a deficiency in protoporphyrinogen oxidase, an enzyme located on the inner mitochondrial membrane. Alternatively spliced transcript variants encoding the same protein have been identified. [provided by RefSeq, Jul 2008] (NCBI Entrez Gene Database, 5498)
Link: http://www.ncbi.nlm.nih.gov/gene/5498
